Organism: Homo sapiens
Source: DisGeNET, all sources
Class: Disease or Syndrome

Score below 0.1, mostly text-mined (14):
CRP TLR4 ALB SLC26A3 GPT IL1A IL1RN IL6 CXCL8 IRF6 LBP MGP TNF ARID4B

Disease: Small intestinal bacterial overgrowth
UMLS: C3160854
